Relations of Homo sapiens RELL2 in MSigDB transcription factor motif sets, through Pathway Commons

RELL2 has its expression controlled by AHR; BACH1; BACH2; ESR1; ESRRA; GATA2; HIF1A; JUN; MAZ; MTF1; NFE2; RXRB; SP1; SP3; TCF3; ZEB1.